Organism: Homo sapiens
Source: MSigDB 2026.2.Hs, GO cellular component

Members (75):
ACSL4, AHCYL1, APOO, APOOL, ATAD3A, ATG14, ATG16L1, ATG2A, ATG5, BCAP31, BCL2L10, BLTP1, BLTP2, C2CD2L, CANX, CERT1, CHCHD3, CHCHD6, CLCC1, CLSTN3, EIF2AK3, ESYT2, ESYT3, FATE1, GRAMD1A,
GRAMD1B, GRAMD1C, GRAMD2A, IMMT, IQSEC1, LTAP1, MBOAT7, MICOS10, MICOS13, MICU1, MOSPD2, OSBP, OSBPL10, OSBPL11, OSBPL1A, OSBPL3, OSBPL5, OSBPL6, OSBPL8, OSBPL9, PDZD8, PIK3R4, PITPNC1, PITPNM1, PITPNM2,
PKD1, PSEN1, PSEN2, RAB32, RAB38, RMDN3, SACM1L, SARAF, SELENON, SERAC1, STARD3, STARD3NL, STIMATE, STX17, TMCC1, TMEM41B, TMX1, TMX2, TOMM20, TOMM40, VAPA, VAPB, VPS13A, ZFYVE1, ZFYVE27

Set: GOCC_ORGANELLE_MEMBRANE_CONTACT_SITE
organelle membrane contact site
Exact source: GO:0044232
